GO term: negative regulation of transcription initiation-coupled chromatin remodeling
Species: Mus musculus
Database: Gene Ontology annotations
Description: Any process that stops, prevents or reduces the frequency, rate or extent of transcription initiation-coupled chromatin remodeling.
Identifier: GO:0160217
Parent terms: is a regulation of gene expression; is a negative regulation of chromatin organization
Regulates: negatively regulates transcription initiation-coupled chromatin remodeling
Aspect: biological process
Evidence codes: IEA electronic annotation; ISO sequence orthology; ISS sequence or structural similarity

Genes annotated directly (3):
- Kdm1a (lysine (K)-specific demethylase 1A): involved in, ISS; IEA; ISO
- L3mbtl3 (L3MBTL3 histone methyl-lysine binding protein): involved in, ISS; ISO
- Samd1 (sterile alpha motif domain containing 1): involved in, ISS; ISO
